Organism: Sus scrofa
Source: Gene Ontology annotations
Aspect: molecular function
Evidence codes: IEA electronic annotation

Genes annotated directly (1):
- NAPEPLD: enables, IEA

GO term: N-acylphosphatidylethanolamine-specific phospholipase D activity
Catalysis of the reaction: an N-acyl-1,2-diacyl-sn-glycero-3-phosphoethanolamine (NAPE) + H2O = an N-acylethanolamine (NAE) + a 1,2-diacyl-sn-glycero-3-phosphate + H+.
Identifier: GO:0070290
Synonyms: N-acyl-phosphatidylethanolamine-specific phospholipase D activity; NAPE-specific phospholipase D activity
Parent terms: is a D-type glycerophospholipase activity
